HEYL
Homo sapiens, miEAA, NPInter mature

microRNAs (8):
- hsa-miR-10b-3p
- hsa-miR-1301-3p
- hsa-miR-148a-3p
- hsa-miR-148b-3p
- hsa-miR-152-3p
- hsa-miR-2276-3p
- hsa-miR-4327
- hsa-miR-93-3p
